Organism: Mus musculus
Source: miEAA, GO Annotations indirect mature

microRNAs (1):
mmu-miR-105

microRNA set: phospholipase D-activating G protein-coupled receptor signaling pathway (GO:0031583)
